GO term: ferrous iron binding
Species: Xenopus tropicalis
Database: Gene Ontology annotations
Description: Binding to a ferrous iron ion, Fe(II).
Identifier: GO:0008198
Parent terms: is a iron ion binding
Aspect: molecular function
Evidence codes: IBA biological aspect of ancestor; IEA electronic annotation; ISS sequence or structural similarity

Genes annotated directly (2):
- cdo1 (cysteine dioxygenase type 1): enables, IEA; IBA
- haao (3-hydroxyanthranilate 3,4-dioxygenase): enables, ISS; IEA

Genes annotated directly: enables, IBA (13):
- iscu (iron-sulfur cluster assembly enzyme)
- alkbh1 (alkB homolog 1, histone H2A dioxygenase)
- fth1 (ferritin, heavy polypeptide 1, gene 1)
- egln3 (egl-9 family hypoxia-inducible factor 3)
- alkbh2 (alkB homolog 2, alpha-ketoglutarate-dependent dioxygenase)
- fthi (ferritin heavy chain 1)
- MGC75752 (uncharacterized protein MGC75752)
- egln2 (egl-9 family hypoxia-inducible factor 2)
- acp5 (acid phosphatase 5, tartrate resistant)
- fxn (frataxin)
- MGC79725 (MGC79725 protein)
- egln1 (egl-9 family hypoxia-inducible factor 1)
- MGC76132 (Ferritin, lower subunit (Ferritin L))
